# Ager

Organism: Mus musculus
Source: miEAA, NPInter mature

microRNAs (20):
mmu-miR-106a-5p, mmu-miR-106b-5p, mmu-miR-1298-5p, mmu-miR-149-5p, mmu-miR-17-5p, mmu-miR-193a-3p, mmu-miR-193b-3p, mmu-miR-199a-5p, mmu-miR-199b-5p, mmu-miR-20a-5p, mmu-miR-20b-5p, mmu-miR-296-5p, mmu-miR-3064-5p, mmu-miR-3085-3p, mmu-miR-328-3p, mmu-miR-34b-5p, mmu-miR-493-3p, mmu-miR-6383, mmu-miR-6394, mmu-miR-93-5p
